Organism: Mus musculus
Source: Gene Ontology annotations
Aspect: biological process
Evidence codes: IEA electronic annotation; IMP mutant phenotype; ISO sequence orthology

Genes annotated directly (2):
- Gja5 (gap junction protein, alpha 5): involved in, IMP PMID:26786475; IEA; ISO
- Tbx5 (T-box 5): acts upstream of positive effect, IMP (part of positive regulation of cardiac conduction) PMID:22728936

GO term: bundle of His cell to Purkinje myocyte communication by electrical coupling
The process that mediates signaling interactions between a bundle of His cardiac muscle cell and a Purkinje myocyte by transfer of current between their adjacent cytoplasms via intercellular protein channels.
Identifier: GO:0086054
Synonyms: bundle of His cardiac muscle cell to Purkinje myocyte communication by electrical coupling
Parent terms: is a cell communication by electrical coupling involved in cardiac conduction; is a bundle of His cell to Purkinje myocyte communication
